Disease: dilated cardiomyopathy 1T
Species: Rattus norvegicus
Database: Rat Genome Database disease ontology annotations
Description: A dilated cardiomyopathy that has material basis in mutation in the TMPO gene on chromosome 12q22.
Identifier: DOID:0110452
Synonyms: CMD1T
Parent terms: is a monogenic disease; is a dilated cardiomyopathy
Evidence codes: ISO sequence orthology

Genes annotated directly (1):
- Tmpo (thymopoietin): ISO from ClinVar PMID:16247757
